Relations of Homo sapiens CSH1 in curated interaction databases, through Pathway Commons

CSH1 interacts with CINP (BioGRID) [PMID 33961781]; CSH2 (IntAct/BioGRID) [PMID 26186194, 28514442]; CSHL1 (BioGRID) [PMID 33961781]; GH1 (IntAct/BioGRID) [PMID 28514442, 33961781]; H6PD (BioGRID) [PMID 33961781]; ISCA1 (IntAct/BioGRID) [PMID 28514442, 33961781]; KLHL8 (BioGRID) [PMID 33961781]; PADI2 (BioGRID) [PMID 33961781]; POLR2A (HPRD) [PMID 10944529]; PSMD9 (IntAct/BioGRID) [PMID 25009770]; PTPN12 (BIND/IntAct/BioGRID/HPRD) [PMID 15231748]; SGTB (IntAct/BioGRID) [PMID 32296183]; SMAD2 (BIND/IntAct/BioGRID) [PMID 15231748]; SMAD3 (HPRD) [PMID 15231748]; SMAD4 (BIND/IntAct/BioGRID/HPRD) [PMID 15231748]; SMAD9 (BIND/IntAct/BioGRID/HPRD) [PMID 15231748]; XAB2 (HPRD) [PMID 10944529].